DISEASES Text-mining Gene-Disease Association Evidence Scores
Organism: Homo sapiens
Source: Harmonizome
gene-disease co-occurrence scores from text-mining biomedical abstracts

frontal sinus cancer: ANO1
chronic salpingo-oophoritis: AMH, ACP3
lacrimal gland mucoepidermoid carcinoma: CRTC1, MAML2
apocrine adenosis of breast: MYCL, AR, ERBB2
skin pilomatrix carcinoma: KRT35, KRT31, HOXC13, CLEC2A, LEF1
acromesomelic dysplasia, maroteaux type: NPR2, NPPC, NPTXR, MAPK1, IGF1
  An acromesomelic dysplasia that has_material_basis_in mutation in NPR-B receptor which results_in severe dwarfism, abnormalities of the located_in vertebral column and shortening of middle and distal segments in the located_in limb. (Human Disease Ontology, DOID_0080050)
far eastern spotted fever: CCL13, HSPD1
  A spotted fever that has_material_basis_in Rickettsia heilongjiangensis, which is transmitted_by ticks (Haemaphysalis concinna). The infection has_symptom fever, has_symptom eschar, has_symptom maculopapular rash, and has_symptom regional adenopathy. (Human Disease Ontology, DOID_0050046)
interleukin-7 receptor alpha deficiency: BAX, BCL2L11
  A severe combined immunodeficiency that results from defective IL7R expression causes T-B+NK+ SCID. Loss of IL-7R function leads to the loss of an antiapoptotic signal, resulting in a loss of T-cell selection in thymus. (Human Disease Ontology, DOID_0060015)
ataxic cerebral palsy: MCOLN1, UBE3A, GFAP
  A cerebral palsy that is caused by damage to the cerebellum, which affects muscle coordination, particularly in the limb. Some individuals suffer from hypotonia, tremors, difficulty with visual and/or auditory processing. (Human Disease Ontology, DOID_0050670)
binocular vision disease: CRLF1, PPT1, FUS
rete testis adenocarcinoma: ENO2, CALB2, KRT20, THBD, AFP, KLK3
  A rete testis neoplasm that derives_from epithelial cells of glandular origin. (Human Disease Ontology, DOID_14544)
flinders island spotted fever: AFF2, CS
  A spotted fever that has_material_basis_in Rickettsia honei, which is transmitted_by cayenne ticks (Amblyomma cajennense). The infection has_symptom mild spotted fever, has_symptom eschar and has_symptom adenopathy. (Human Disease Ontology, DOID_0050047)
acute diffuse nephritis: SORD
ovarian serous adenofibroma: CALB2, NCAM1, TP53
malignant struma ovarii: TG, RET, KRT19, LGALS3, AFP, HRAS
laryngeal small cell carcinoma: CNN1, TAGLN
mixed testicular germ cell tumor: ENO2
  A mixed germ cell cancer that is located_in the testis. (Human Disease Ontology, DOID_4743)
complement factor i deficiency: CFP, CFI, CR1, C3, CR2, LDLR
  OMIM mapping confirmed by DO. [SN]. (Human Disease Ontology, DOID_0050419)
partial third-nerve palsy: PTCH1
parathyroid transitional clear cell adenoma: MEN1, ALPG, ALPP, ALPL, PTH
ovarian squamous cell carcinoma: CRP
substernal goiter: CASK, F7, NOTCH1, TRH, TG, F8
selective igg deficiency disease: CD79A
chronic frontal sinusitis: TUBE1, MAEA
  A frontal sinusitis which lasts for 12 weeks or more. This causes steady headache, localized tenderness and intermittent, purulent nasal and postnasal drainage. (Human Disease Ontology, DOID_10790)
anal gland adenocarcinoma: MUC5B, KRT7, CRP
  An anus carcinoma that derives_from epithelial cells of glandular origin located_in the anal gland. (Human Disease Ontology, DOID_7531)
leiomyoma cutis: CLEC2A
adrenal medulla cancer: PTPRF, PTS, C1QBP, PTPN3
  An adrenal gland cancer that is located_in the adrenal medulla. (Human Disease Ontology, DOID_5719)
central epithelioid sarcoma: CD34
chronic dacryocystitis: DCXR, TRIP12, EXT1, MLLT1, DCT, FLNA
chest wall lipoma: SMUG1
